Organism: Homo sapiens
Source: ChEA3 tissue library, cervix
Content: genes co-expressed with the factor in samples of this tissue

Co-expressed genes (300):
AC020983.5, APOF, TAFA2, RP11-367E12.4, RP11-214O14.1, AC005776.1, RPL6P21, EFCAB10, ASGR2, RPL36AP41, RPL5P23, RP11-266I3.1, RPL31P63, CYP7A1, LPO, SHLD3, RP11-323I15.2, CCL19, CD1E, ZNF226, RP11-501C14.9, CTD-3145H4.1, TPT1P10, RPL10AP1, SETD9,
CA13, USE1, TSPAN2, RPL21P4, RPL21P136, ZNF136, SETP6, GTF2F2P1, COX7B2, RPS15AP12, CD40LG, CLEC4C, OSCAR, AC079325.6, SPATA31A7, RP11-51L5.5, TPT1P11, ATP13A5, BZW1P1, SLC25A5P6, THG1L, RP11-507K13.4, RP11-79E3.1, ERHP1, CD5L,
DYNC1I2P1, LCA5L, AC083863.5, LDHAP1, AC090453.1, CT45A11P, OR6C70, RPS26P21, HMGB1P26, RBMX2P2, RPL37AP8, RSPH9, RP11-466C23.5, RP11-371E8.2, RP13-52K8.1, PCMTD1P7, AC013262.1, RP11-216N21.2, RPL23AP89, RP11-1029M24.1, ARL4AP2, AP000361.2, SPRR2G, CDC42P2, CELA1,
RPL32P26, RP11-156F23.2, RP11-259P15.4, RP11-144C15.2, RP11-112J1.1, IL23A, RP11-429P3.2, AC093698.1, NAP1L4P3, RP11-564A8.4, RPS7P10, RP11-252I13.1, FMO6P, RPL29P7, IL26, ARL4AP1, AC007238.1, NACAP2, KB-226F1.5, RPL23AP77, FAR2P3, RPS7P14, RP11-587D21.1, CTB-95D12.1, CIMIP5,
FAM9A, UBE2NL, HMGB1P45, GAPDHP49, B3GALNT1P1, AKR1D1, RP11-613H2.2, RP11-77O7.1, RP4-633I8.3, CYLC2, DRC10, FTH1P5, ZNF614, TNRC18P3, RP11-363H12.1, AC078899.1, NPIPB7, ZNF45, TFF2, PSMB3P2, RP3-425P12.4, RPL11P5, RP13-926M18.1, AC022210.2, AC006539.2,
IL10, RP11-525E9.1, EIF4EBP3, THAP12P9, RP11-134E15.2, RP11-463O9.1, CD300C, RP11-574M7.2, RP1-273G13.1, CD207, RPS15AP5, SLC6A4, RPL6P12, RPL32P33, CYP21A2, THAP1, PACRG, CASQ1, RP11-647O20.1, ELMOD1, NPIPA3, RPSAP8, CIDECP1, RP1-21O18.3, PGAM1P6,
CTD-2161E19.1, RPS20P24, RP3-445O10.1, PMS2P5, RP11-365F18.3, RPS23P10, ECD, CTAGE11P, MRPL37P1, TIGD7, SH2D1A, SLITRK3, POP4, CTD-2311A18.1, RP1-181J22.1, ZNF597, LINC00933, PES1P2, AMER2, PMP2, BOLA3P3, COX7A2P2, UQCC6, PKHD1, NLRP14,
RP11-401N16.2, ZNF350, TESK2, RPL21P110, SHLD1, FMC1, TPK1, FRG1JP, ZNF394, CCT6B, BTNL8, ANKRD7, CTD-2061E19.1, RP11-30B1.1, AC138645.2, C18ORF21, POLR1F, RP11-6C10.1, CYP8B1, TCHH, RPS3AP25, ETFRF1, SLC14A2, PMS2P1, RP11-290L7.5,
TBC1D30, RP3-340H11.2, RPS18P13, CCL20, CHI3L2, OR8S1, WI2-1896O14.1, CLP1, PLSCR2, PIGC, GTPBP8, PKIB, MAD2L1BP, RP11-458I7.1, CFI, KCNA2, ZKSCAN5, FAM114A2, RSPH4A, CLK4, CRLF2, BIRC3, ZNF530, ST6GALNAC3, F13A1,
TMEM53, RPL21P39, RP11-8J23.1, THAP2, RPS23P8, TMEM78, DNAAF1, STK32A, DPP10, ZNF157, RP11-592N21.1, RPL5P34, FSAF1, C2orf42, TMEM52B, TSNAX, RPL10P3, PPIAP29, PTCHD4, TM2D2, RPL12P13, CLEC10A, EOMES, DNAJA1P2, AC011380.8,
CD300LF, RGN, RP11-1396O13.2, RPL6P27, NKAPD1, EBLN2, ZNF577, RNF7, FAM78B, PABPC1P3, SLA2, BCAS2, LRRC10, OLIG1, SNRPGP2, ATG12, HLA-DOA, OR6R2P, PRR3, PIBF1, CZIB, RPL6P30, SAMSN1, RP11-108B14.4, PTPRO,
C5orf58, RP11-7D5.2, NAT1, TGM5, RPP30, RBBP9, SMIM10L1, CLDN10, DNAJC24, RP11-371E8.4, ANGPT4, RP13-488H8.1, PNPLA4, IRAK4, PAQR8, SHLD2P1, ZNF277, RP11-470B22.1, ZNF776, ACTG1P17, RAB33A, TPRKBP2, SDE2, CCR7, GPR132

Transcription factor: ZNF230 (zinc finger protein 230)
